decreased tumor latency
Mus musculus (genes given as human orthologs), Harmonizome dataset MPO Gene-Phenotype Associations

earlier onset of tumor occurrence than expected (Mammalian Phenotype Ontology, MP_0010308)

Link: http://www.informatics.jax.org/searches/Phat.cgi?id=MP:0010308
Set type: phenotype
Association: gene-phenotype associations from phenotyping studies of knockout mice
Measurement: association by various assays depending on phenotype

Genes (15):
- IFNG (interferon gamma)
- NBN (nibrin)
- PRF1 (perforin 1)
- ERCC2 (ERCC excision repair 2, TFIIH core complex helicase subunit)
- KLF10 (KLF transcription factor 10)
- IL22RA2 (interleukin 22 receptor subunit alpha 2)
- BRCA2 (BRCA2 DNA repair associated)
- FOXO3 (forkhead box O3)
- TP53 (tumor protein p53)
- PCSK6 (proprotein convertase subtilisin/kexin type 6)
- DCLRE1A (DNA cross-link repair 1A)
- BUB1 (BUB1 mitotic checkpoint serine/threonine kinase)
- RGPD1 (RANBP2 like and GRIP domain containing 1)
- RASAL2 (RAS protein activator like 2)
- EGR1 (early growth response 1)
